# scriptaid

Organism: Homo sapiens
Source: DSigDB
Evidence: PubChem bioassay activity

Targets (1):
- STK33 (serine/threonine kinase 33)
